Organism: Homo sapiens
Source: Harmonizome dataset GeneRIF Biological Term Annotations
Set type: biological term
Association: gene-biological term associations from literature-supported statements describing functions of genes
Measurement: association by literature curation

Genes (41):
TCF7L2, ATG4A, ALDH2, MMP9, FGF9, PRDM2, IGF1R, ABCC3, ALK, GABARAPL2, CASP3, SMAD7, F8A1, PPARG, H19, MICA, TGFBR1, SPP1, BCL2, RHD, RET, ATG4B, F10, PPARA, PCNA,
SNRPN, TACSTD2, AXL, IDH2, PDGFRA, RAD51, PGR, ABL1, ARL4D, MITF, IDH1, EGFR, KCNQ1OT1, KIT, ABCG2, NR1I2

Gene list: possessed
